mutism
Homo sapiens, Rat Genome Database disease ontology annotations

A speech disorder that involves a complete inability to speak.

Identifier: DOID:4189
Synonyms: Conversion Mutism; conversion mutisms; Elective Mutism; Elective Mutisms; Kussmaul's Aphasia; Kussmaul Aphasia
Parent terms: is a Neurodevelopmental Disorders; is a speech disorder
Evidence codes: IAGP association of genotype and phenotype

Genes annotated directly (16):
- ABCA4 (ATP binding cassette subfamily A member 4): IAGP from ClinVar
- BDP1 (BDP1 general transcription factor IIIB subunit): IAGP from ClinVar PMID:25741868
- BICD2 (BICD cargo adaptor 2): IAGP from ClinVar PMID:25741868
- CNTNAP2 (contactin associated protein 2): susceptibility, IAGP PMID:21193173
- DMXL2 (Dmx like 2): IAGP from ClinVar PMID:25741868
- KCNB1 (potassium voltage-gated channel subfamily B member 1): IAGP from ClinVar PMID:25741868
- MAGEL2 (MAGE family member L2): IAGP from ClinVar
- MEF2C (myocyte enhancer factor 2C): IAGP from ClinVar
- MT-ND4 (mitochondrially encoded NADH dehydrogenase 4): IAGP from ClinVar PMID:14581685
- MTO1 (mitochondrial tRNA translation optimization 1): IAGP from ClinVar PMID:22608499
- MYO7A (myosin VIIA): IAGP from ClinVar PMID:25404053
- PMM2 (phosphomannomutase 2): IAGP from ClinVar PMID:10386614
- PRSS12 (serine protease 12): IAGP from ClinVar PMID:25741868
- SATB1 (SATB homeobox 1): IAGP from ClinVar PMID:28492532
- SHANK3 (SH3 and multiple ankyrin repeat domains 3): IAGP from ClinVar PMID:24759409
- TTN (titin): IAGP from ClinVar PMID:25741868
